Organism: Xenopus laevis
Source: Gene Ontology annotations
Aspect: molecular function
Evidence codes: IEA electronic annotation

Genes annotated directly (1):
- l2hgdh.L: enables, IEA

GO term: (S)-2-hydroxyglutarate dehydrogenase activity
Catalysis of the reaction: (S)-2-hydroxyglutarate + acceptor = 2-oxoglutarate + reduced acceptor.
Identifier: GO:0047545
Parent terms: is a oxidoreductase activity, acting on CH-OH group of donors
